GO term: positive regulation of transcription of Notch receptor target
Species: Homo sapiens
Database: Gene Ontology annotations
Description: The activation of transcription of specific genes as a result of Notch signaling, mediated by the Notch intracellular domain.
Identifier: GO:0007221
Parent terms: is a positive regulation of transcription by RNA polymerase II; part of Notch signaling pathway
Aspect: biological process
Evidence codes: IBA biological aspect of ancestor; IDA direct assay; IEA electronic annotation; ISS sequence or structural similarity; TAS traceable author statement

Genes annotated directly (6):
- MAML1 (mastermind like transcriptional coactivator 1): involved in, IEA; IBA
- MAML2 (mastermind like transcriptional coactivator 2): involved in, IEA; IBA
- MAML3 (mastermind like transcriptional coactivator 3): involved in, IEA; IBA
- NOTCH1 (notch receptor 1): involved in, ISS; IEA
- NOTCH4 (notch receptor 4): involved in, TAS PMID:18663143
- RBPJ (recombination signal binding protein for immunoglobulin kappa J region): involved in, IDA PMID:21102556; IEA
